Transcription factor: CREM (cAMP responsive element modulator)
Species: Homo sapiens
Database: TFLink, small-scale evidence

Targets (32):
- DUSP1 (dual specificity phosphatase 1): chromatin immunoprecipitation assay, inferred by curator [GTRD, ReMap, TRRUST]; PMID 21325296, 29087512, 29126285, 27924024
- DUSP4 (dual specificity phosphatase 4): chromatin immunoprecipitation assay, inferred by curator [GTRD, ReMap, TRRUST]; PMID 21325296, 29087512, 29126285, 27924024
- CCNA1 (cyclin A1): inferred by curator [TRRUST]; PMID 29087512, 7760825
- FOS (Fos proto-oncogene, AP-1 transcription factor subunit): chromatin immunoprecipitation assay, inferred by curator [FANTOM4_via_DoRothEA, GTRD, IntAct_via_DoRothEA, ReMap, TRRUST]; PMID 29126285, 24234451, 8972862, 17056544, 20211142, 27924024 and 3 more
- ZAP70 (zeta chain of T cell receptor associated protein kinase 70): inferred by curator [TRRUST]; PMID 16237091, 29087512
- ACE (angiotensin I converting enzyme): chromatin immunoprecipitation assay, inferred by curator [GTRD, ReMap, TRRUST]; PMID 8901568, 29087512, 29126285, 27924024
- TH (tyrosine hydroxylase): inferred by curator [TRRUST]; PMID 11108136, 29087512
- FHL5 (four and a half LIM domains 5): inferred by curator [TRRUST]; PMID 16687568, 29087512
- STAR (steroidogenic acute regulatory protein): chromatin immunoprecipitation assay, inferred by curator [GTRD, ReMap, TRRUST]; PMID 19150388, 29126285, 22253417, 27924024, 29087512
- CD8B (CD8 subunit beta): inferred by curator [IntAct_via_DoRothEA]; PMID 24234451, 24047902
- GUCY2C (guanylate cyclase 2C): inferred by curator [TRRUST]; PMID 19150388, 29087512, 22253417
- FASLG (Fas ligand): inferred by curator [TRRUST]; PMID 11754361, 29087512
- MC2R (melanocortin 2 receptor): inferred by curator [TRRUST]; PMID 17712720, 29087512
- IL17F (interleukin 17F): inferred by curator [IntAct_via_DoRothEA]; PMID 24234451, 22184122
- CCNA2 (cyclin A2): chromatin immunoprecipitation assay, inferred by curator [GTRD, ReMap, TRRUST]; PMID 29087512, 9280058, 29126285, 27924024
- NOTCH1 (notch receptor 1): chromatin immunoprecipitation assay, inferred by curator [GTRD, IntAct_via_DoRothEA, ReMap]; PMID 29126285, 27924024, 24234451, 23124208
- IL5RA (interleukin 5 receptor subunit alpha): chromatin immunoprecipitation assay, inferred by curator [GTRD, ReMap, TRRUST]; PMID 9742933, 29087512, 29126285, 27924024
- CD86 (CD86 molecule): chromatin immunoprecipitation assay, inferred by curator [GTRD, IntAct_via_DoRothEA, ReMap]; PMID 24234451, 29126285, 27924024, 19299714
- ICAM1 (intercellular adhesion molecule 1): chromatin immunoprecipitation assay, inferred by curator [GTRD, ReMap, TRED]; PMID 29126285, 27924024, 17202159
- SLC5A5 (solute carrier family 5 member 5): chromatin immunoprecipitation assay, inferred by curator [ReMap, TRRUST]; PMID 29126285, 29087512, 18202121, 22510021
- PLAT (plasminogen activator, tissue type): chromatin immunoprecipitation assay, inferred by curator [GTRD, ReMap, TRRUST]; PMID 29087512, 29126285, 27924024, 9851700
- TBP (TATA-box binding protein): chromatin immunoprecipitation assay, inferred by curator [GTRD, ReMap, TRRUST]; PMID 29087512, 29126285, 27924024, 10409662
- G6PD (glucose-6-phosphate dehydrogenase): chromatin immunoprecipitation assay, inferred by curator [GTRD, ReMap, TRRUST]; PMID 29126285, 29087512, 17273168, 27924024
- ACR (acrosin): inferred by curator [TRRUST]; PMID 29087512, 11500964
- IL17A (interleukin 17A): inferred by curator [IntAct_via_DoRothEA]; PMID 22025620, 24234451
- CREB1 (cAMP responsive element binding protein 1): chromatin immunoprecipitation assay, inferred by curator [GTRD, ReMap, TRRUST]; PMID 11988318, 29087512, 29126285, 27924024
- CCL4 (C-C motif chemokine ligand 4): chromatin immunoprecipitation assay, inferred by curator [GTRD, TRRUST]; PMID 29087512, 27924024, 16443828
- GPX4 (glutathione peroxidase 4): chromatin immunoprecipitation assay, inferred by curator [GTRD, ReMap, TRRUST]; PMID 27924024, 29087512, 29126285, 15225122
- IL2 (interleukin 2): chromatin immunoprecipitation assay, inferred by curator [HTRI, IntAct_via_DoRothEA, TRRUST]; PMID 21976679, 15841182, 24234451, 12370343, 12626549, 17056544 and 2 more
- LDHC (lactate dehydrogenase C): inferred by curator [TRRUST]; PMID 29087512, 9510963
- TAF4 (TATA-box binding protein associated factor 4): chromatin immunoprecipitation assay, inferred by curator [ReMap, TRRUST]; PMID 29087512, 29126285, 10409662
- CD247 (CD247 molecule): chromatin immunoprecipitation assay, inferred by curator [HTRI, TRRUST]; PMID 16237091, 29087512, 22900683
